Meniscus-derived stem cell, Meniscus
Mus musculus, CellMarker 2.0

Papers: Identification and characterization of adult mouse meniscus stem/progenitor cells. Connective tissue research 2016 (PMID 28005443)
Tissue: Meniscus
Condition: normal

Marker genes (6):
- Thy1 (thymus cell antigen 1, theta): reported as CD90; experiment (PMID 28005443)
- Ly6a (lymphocyte antigen 6 family member A): reported as Sca-1; experiment (PMID 28005443)
- Cd34 (CD34 antigen): experiment (PMID 28005443)
- Eng (endoglin): reported as CD105; experiment (PMID 28005443)
- Nt5e (5' nucleotidase, ecto): reported as CD73; experiment (PMID 28005443)
- Cd44 (CD44 antigen): experiment (PMID 28005443)
